Organism: Rattus norvegicus
Source: miRecords validated targets

Validated targets (4):
- Fgf16 (fibroblast growth factor 16): PMID 18258830
- Hmox1 (heme oxygenase 1): PMID 18258830
- Scn3a (sodium voltage-gated channel alpha subunit 3): PMID 18258830
- Vsnl1 (visinin-like 1): PMID 18258830

microRNA: rno-miR-494
